# L-leucine metabolic process

Organism: Danio rerio
Source: ZFIN single-gene phenotypes, by affected structure or process
Aspect: biological process

The chemical reactions and pathways involving L-leucine, 2-amino-4-methylpentanoic acid.

Genes whose perturbation gives this phenotype (1):
- auh (AU RNA binding methylglutaconyl-CoA hydratase): (disrupted) WT + MO1-auh ZDB-PUB-100719-54

Identifier: GO:0006551
Synonyms: L-leucine metabolism
Parent terms: is a branched-chain amino acid metabolic process; is a proteinogenic amino acid metabolic process
